ENS neurons in Intestine
Homo sapiens, Enrichr library Descartes Cell Types and Tissue 2021

Set type: marker genes of a cell type
Resource: https://descartes.brotmanbaty.org/bbi/human-gene-expression-during-development/

Genes (157):
ACTL6B ADCYAP1 ADRA2C ARHGDIG ASTN1 ASTN2 ATCAY ATP1A3 ATP2B2 ATP2B3 ATP6V1G2 C4orf50 CACNA1E CACNG2 CACNG7 CADM3 CELF5 CEND1 CHAT CHD5 CHRNA4 CHRNA7 CNGB1 CNR1 CNTN1
CNTN5 CNTNAP2 CNTNAP5 CPLX1 CRABP1 CSMD1 CTNNA2 CUX2 DBH DCLK1 DCX DGCR5 DLX3 DNER DOCK3 DPP6 DRGX EEF1A2 ELAVL3 ELAVL4 EML5 ENTPD3 ERC2 F12 FAM163A
FAM222A-AS1 FGF13 FIBCD1 GAL GAP43 GCGR GNG3 GNG8 GPR176 GPR22 GRP HEATR5A HECW1 HECW1-IT1 HMGN1P14 HMX2 HOXB5 HRH3 HS3ST5 HTR3B INA IQCJ IQCJ-SCHIP1 JAKMIP1 JPH3
JPH4 KCND2 KCNH5 KCNJ5 KIAA0408 KIF5A LHFPL5 LINC00609 LINC01561 LIX1 LTK MAGEC3 MAP1B MAP6 MAPT MAST1 MIR137HG MLLT11 MTCL3 MYH15 MYT1L NCAM2 NDRG4 NEFL NEFM
NMNAT2 NOS1 NRSN1 NSG2 NXPH4 NYAP1 OLFM1 OPRD1 PALM3 PDIA2 PENK PHACTR3 PHOX2A PIRT PLPP4 PLPPR3 PRPH PSD2 PTPRO PTPRR RIT2 RN7SK SCRT1 SERPINB5 SGIP1
SLC10A4 SLC18A3 SLC6A15 SLC6A2 SLIT1 SNAP91 SORCS3 SPOCK1 SRRM4 STMN2 STMN4 STUM SYN3 SYT1 SYT2 SYT9 TAGLN3 TH TLCD3B TLX2 TMC3 TMEM151B TRIM67 TTC9B TUBB2A
TUBB2B TUBB4A UCHL1 VAT1L VIP ZCCHC12 ZNG1E
